# HPAC PANCREAS

Organism: Homo sapiens
Source: Enrichr library Cancer Cell Line Encyclopedia
Set type: genes highly expressed in a cancer cell line relative to other lines
Resource: https://portals.broadinstitute.org/ccle/home

Genes (215):
SCNN1B LOC100653004 A4GALT RICTOR PLCD3 PAX7 PTPRU CLTC-IT1 WNK1 LOC100506606 MSLN NKTR LOC338817 FLJ21369 CAPRIN2 LOC100507321 FLJ44342 SACK1A ZNF783 ZNF224 GARIN1A KCP PCSK7 ITGB6 CNKSR1
NISCH MINDY2 HTRA4 PHACTR3 CEACAM5 ZDHHC6 GPATCH8 ANGPTL2 ZDHHC8 PLAAT2 SPTBN5 PTK6 RBM5 RXFP3 IGSF5 ZBTB7C PCDH7 MFSD8 SCNN1G SHOC1 CCNL2 OIT3 GREB1L ZBTB35 SYT8
SREK1 ATG14 CAPN8 PADI1 RIOK3 CATSPER2 LOC100128893 FLNB LOC100652768 PRKCG CTSE EBLN2 BCO2 PCGF3 SMCR5 NBEAL1 CCDC142 C8orf44 DHRS9 PYROXD2 BEST2 LOC285943 ADAM32 SLC44A5 MIRLET7BHG
PER1 TJP2 MGC44328 TAS2R10 C1RL GPR156 LOC100505912 CATSPERE REV1 DROSHA ERCC6L2 GRID1 SLCO1B1 KRT6C HAL FYB1 CCN6 MON2 CYP4F12 MMP28 SIRT7 KRT13 CLASRP BRD8 LENG8
CALCOCO1 IFNA1 TUBGCP6 SPDYE1 EVPL UPK3B LOC100507049 ESYT2 LOC728978 B3GALT5-AS1 GUCY1B2 HMGXB3 NIPBL PLA2G10 RNF39 SRRM2 MSS51 RHBDL2 JRK ITPKC ALS2CL PMFBP1 WNT7B C1RL-AS1 RGL3
ALPG TAS2R9 ATP8B3 LOC339975 MUC5AC MAN2C1 WDR97 GCLC UVSSA TRAK1 GIGYF1 PKN2 MTMR3 LOC100505904 MZF1 LOC100506484 IFNE DNAH2 KLF3-AS1 CRIPAK VILL C6orf163 CAPZA3 TFCP2L1 PIK3C2G
TENT4A CCDC17 LOC90834 LOC440944 SLC22A13 LOC440104 HAMP XK MUC4 LOC153684 A2ML1 SH3RF3 PIM3 CLK1 LOC100507440 AGFG2 VSIG2 CYP1B1-AS1 ALPP EPB41L1 AKAP13 CHKA CFAP44 SLC45A4 SLC26A9
FGD4 FER1L4 EDAR MUC1 KBTBD12 BTBD16 LCN12 LOC283038 LOC221442 SLC6A20 MST1R NME9 TFF2 LOC100506168 KLK10 COX6B2 MIR31HG SIRAL2 LOC100507424 PSCA PP12719 BRD9 LOC100128343 OBSCN LOC692247
VSIR LOC100132356 LOC100507580 LOC100133039 PRSS22 RNF207 TSC1 HTR3A TRIM31 CATSPERB GSDMC MARCHF6 MGAM FAM13A-AS1 KCNQ1OT1
